C6 deamination of adenosine
Rattus norvegicus, Reactome, Enrichment Map gene sets

Identifier: R-RNO-75102.1
Note: members projected from human orthologs

Genes (2):
- Adarb1 (adenosine deaminase, RNA-specific, B1)
- Adar (adenosine deaminase, RNA-specific)
